Organism: Homo sapiens
Source: Enrichr library DisGeNET
Set type: genes associated with a disease
Resource: https://www.disgenet.org

Genes (9):
CDKN1B, ALK, TERF2, DCTN1, TERT, MT-CO2, PTGS2, TP53BP1, CIB1

Set: Amputation Stumps
